Gene group: Minor spliceosome
Species: Homo sapiens
Database: HGNC gene groups
Description: U12-type introns are a minor subgroup of introns, distinct from the major or U2-type introns. U12-type introns are present in most eukaryotes but only account for less than 0.5% of all introns in any given genome. They are processed by a specific U12-dependent spliceosome, which is similar to, but distinct from, the major spliceosome. The U11, U12 and U4atac/U6atac snRNPs are functional analogs of the U1, U2 and U4/U6 snRNPs in the major spliceosome. References: PMID:23074130.
Identifier: HGNC group 1520
Child terms with annotated genes: U5 small nuclear ribonucleoprotein (18); U11/U12 di-snRNP (27)

Members (2):
- RNU6ATAC (RNA, U6atac small nuclear)
- RNU4ATAC (RNA, U4atac small nuclear)

Further genes annotated to more specific terms (37):
- TXNL4A (thioredoxin like 4A)
- PRPF8 (pre-mRNA processing factor 8)
- SF3B6 (splicing factor 3b subunit 6)
- SNRPE (small nuclear ribonucleoprotein polypeptide E)
- SNRPD2 (small nuclear ribonucleoprotein D2 polypeptide)
- RNU5A-1 (RNA, U5A small nuclear 1)
- SNRNP48 (small nuclear ribonucleoprotein U11/U12 subunit 48)
- YBX1 (Y-box binding protein 1)
- ZRSR2 (zinc finger CCCH-type, RNA binding motif and serine/arginine rich 2)
- SNRNP200 (small nuclear ribonucleoprotein U5 subunit 200)
- RNU11 (RNA, U11 small nuclear)
- RNU12 (RNA, U12 small nuclear)
- DDX23 (DEAD-box helicase 23)
- SNRPG (small nuclear ribonucleoprotein polypeptide G)
- SNRPD3 (small nuclear ribonucleoprotein D3 polypeptide)
- SF3B4 (splicing factor 3b subunit 4)
- SNRNP25 (small nuclear ribonucleoprotein U11/U12 subunit 25)
- SNRPF (small nuclear ribonucleoprotein polypeptide F)
- SF3B3 (splicing factor 3b subunit 3)
- SF3B2 (splicing factor 3b subunit 2)
- CD2BP2 (CD2 cytoplasmic tail binding protein 2)
- DHX15 (DEAH-box helicase 15)
- SNRNP35 (small nuclear ribonucleoprotein U11/U12 subunit 35)
- PHF5A (PHD finger protein 5A)
- SNRPB (small nuclear ribonucleoprotein polypeptides B and B1)
- PRPF6 (pre-mRNA processing factor 6)
- SNRPN (small nuclear ribonucleoprotein polypeptide N)
- RNPC3 (RNA binding region (RNP1, RRM) containing 3)
- ZMAT5 (zinc finger matrin-type 5)
- PDCD7 (programmed cell death 7)
- SF3B1 (splicing factor 3b subunit 1)
- SNRPD1 (small nuclear ribonucleoprotein D1 polypeptide)
- ZCRB1 (zinc finger CCHC-type and RNA binding motif containing 1)
- TSSC4 (tumor suppressing subtransferable candidate 4)
- SF3B5 (splicing factor 3b subunit 5)
- EFTUD2 (elongation factor Tu GTP binding domain containing 2)
- SNRNP40 (small nuclear ribonucleoprotein U5 subunit 40)
